Organism: Homo sapiens
Source: miEAA, GO Annotations indirect mature

microRNAs (266):
hsa-let-7b-5p, hsa-let-7e-5p, hsa-miR-1-3p, hsa-miR-100-5p, hsa-miR-101-3p, hsa-miR-103a-3p, hsa-miR-105-5p, hsa-miR-107, hsa-miR-10a-3p, hsa-miR-10a-5p, hsa-miR-10b-5p, hsa-miR-122b-5p, hsa-miR-124-3p, hsa-miR-1243, hsa-miR-1255a, hsa-miR-1255b-5p, hsa-miR-126-3p, hsa-miR-1268a, hsa-miR-1268b, hsa-miR-1272, hsa-miR-1277-5p, hsa-miR-128-3p, hsa-miR-135a-3p, hsa-miR-135a-5p, hsa-miR-138-5p,
hsa-miR-139-5p, hsa-miR-142-3p, hsa-miR-144-5p, hsa-miR-145-5p, hsa-miR-1468-3p, hsa-miR-146a-5p, hsa-miR-148a-3p, hsa-miR-148b-3p, hsa-miR-149-5p, hsa-miR-155-5p, hsa-miR-17-5p, hsa-miR-181a-5p, hsa-miR-181b-5p, hsa-miR-181c-5p, hsa-miR-181d-5p, hsa-miR-185-3p, hsa-miR-185-5p, hsa-miR-18a-5p, hsa-miR-18b-5p, hsa-miR-190a-3p, hsa-miR-193b-3p, hsa-miR-194-5p, hsa-miR-19a-3p, hsa-miR-19b-3p, hsa-miR-200b-3p,
hsa-miR-200c-3p, hsa-miR-203a-3p, hsa-miR-203a-5p, hsa-miR-208a-5p, hsa-miR-208b-5p, hsa-miR-211-3p, hsa-miR-212-3p, hsa-miR-212-5p, hsa-miR-216a-3p, hsa-miR-25-3p, hsa-miR-26b-5p, hsa-miR-27a-3p, hsa-miR-27b-3p, hsa-miR-28-5p, hsa-miR-29b-2-5p, hsa-miR-300, hsa-miR-302c-3p, hsa-miR-30a-5p, hsa-miR-30b-5p, hsa-miR-30c-5p, hsa-miR-30d-5p, hsa-miR-30e-5p, hsa-miR-3127-5p, hsa-miR-3145-5p, hsa-miR-3175,
hsa-miR-3179, hsa-miR-3202, hsa-miR-324-3p, hsa-miR-329-3p, hsa-miR-335-3p, hsa-miR-335-5p, hsa-miR-337-3p, hsa-miR-339-5p, hsa-miR-340-3p, hsa-miR-340-5p, hsa-miR-34c-5p, hsa-miR-3609, hsa-miR-3613-3p, hsa-miR-362-3p, hsa-miR-3620-3p, hsa-miR-3646, hsa-miR-3654, hsa-miR-365a-5p, hsa-miR-365b-5p, hsa-miR-3681-3p, hsa-miR-3688-3p, hsa-miR-369-3p, hsa-miR-374a-5p, hsa-miR-374b-5p, hsa-miR-375-3p,
hsa-miR-378a-3p, hsa-miR-378b, hsa-miR-378c, hsa-miR-378d, hsa-miR-378e, hsa-miR-378f, hsa-miR-378h, hsa-miR-378i, hsa-miR-379-3p, hsa-miR-380-3p, hsa-miR-383-3p, hsa-miR-3941, hsa-miR-3942-3p, hsa-miR-3978, hsa-miR-411-3p, hsa-miR-412-3p, hsa-miR-422a, hsa-miR-4261, hsa-miR-4270, hsa-miR-4287, hsa-miR-4306, hsa-miR-432-3p, hsa-miR-4441, hsa-miR-4452, hsa-miR-4455,
hsa-miR-4470, hsa-miR-4471, hsa-miR-4473, hsa-miR-4475, hsa-miR-4486, hsa-miR-4495, hsa-miR-4496, hsa-miR-454-5p, hsa-miR-4638-3p, hsa-miR-4644, hsa-miR-4662a-5p, hsa-miR-4671-3p, hsa-miR-4684-5p, hsa-miR-4685-3p, hsa-miR-4709-3p, hsa-miR-4720-5p, hsa-miR-4722-3p, hsa-miR-4731-3p, hsa-miR-4735-3p, hsa-miR-4747-5p, hsa-miR-4753-5p, hsa-miR-4761-5p, hsa-miR-4763-5p, hsa-miR-4769-3p, hsa-miR-4789-5p,
hsa-miR-4799-5p, hsa-miR-4801, hsa-miR-483-3p, hsa-miR-494-3p, hsa-miR-5000-5p, hsa-miR-5002-5p, hsa-miR-5007-3p, hsa-miR-5011-5p, hsa-miR-506-3p, hsa-miR-506-5p, hsa-miR-508-5p, hsa-miR-5093, hsa-miR-510-3p, hsa-miR-511-3p, hsa-miR-512-3p, hsa-miR-513a-5p, hsa-miR-515-5p, hsa-miR-518b, hsa-miR-518f-3p, hsa-miR-5193, hsa-miR-5196-5p, hsa-miR-519d-5p, hsa-miR-519e-5p, hsa-miR-520f-3p, hsa-miR-541-5p,
hsa-miR-548ac, hsa-miR-548ae-3p, hsa-miR-548ah-3p, hsa-miR-548ah-5p, hsa-miR-548aj-3p, hsa-miR-548aj-5p, hsa-miR-548am-3p, hsa-miR-548aq-3p, hsa-miR-548aw, hsa-miR-548bb-3p, hsa-miR-548c-3p, hsa-miR-548d-3p, hsa-miR-548f-5p, hsa-miR-548g-5p, hsa-miR-548h-3p, hsa-miR-548j-3p, hsa-miR-548x-3p, hsa-miR-548x-5p, hsa-miR-548z, hsa-miR-550b-3p, hsa-miR-551b-5p, hsa-miR-5582-3p, hsa-miR-561-5p, hsa-miR-5692a, hsa-miR-5692b,
hsa-miR-5692c, hsa-miR-5695, hsa-miR-5700, hsa-miR-574-5p, hsa-miR-580-3p, hsa-miR-584-3p, hsa-miR-584-5p, hsa-miR-585-3p, hsa-miR-603, hsa-miR-615-3p, hsa-miR-625-3p, hsa-miR-636, hsa-miR-642b-5p, hsa-miR-6507-5p, hsa-miR-651-3p, hsa-miR-6510-5p, hsa-miR-6512-3p, hsa-miR-659-3p, hsa-miR-6715a-3p, hsa-miR-6720-5p, hsa-miR-6727-3p, hsa-miR-6731-5p, hsa-miR-6736-3p, hsa-miR-6744-5p, hsa-miR-6748-3p,
hsa-miR-6750-5p, hsa-miR-6754-3p, hsa-miR-6754-5p, hsa-miR-6768-3p, hsa-miR-6771-3p, hsa-miR-6787-3p, hsa-miR-6791-3p, hsa-miR-6798-5p, hsa-miR-6805-5p, hsa-miR-6809-5p, hsa-miR-6817-5p, hsa-miR-6822-5p, hsa-miR-6827-3p, hsa-miR-6829-3p, hsa-miR-6829-5p, hsa-miR-6830-5p, hsa-miR-6837-3p, hsa-miR-6846-5p, hsa-miR-6848-5p, hsa-miR-6849-3p, hsa-miR-6864-5p, hsa-miR-6867-5p, hsa-miR-6881-3p, hsa-miR-6882-3p, hsa-miR-6883-3p,
hsa-miR-6894-3p, hsa-miR-7152-3p, hsa-miR-7515, hsa-miR-759, hsa-miR-766-3p, hsa-miR-802, hsa-miR-8059, hsa-miR-8062, hsa-miR-8066, hsa-miR-8085, hsa-miR-8485, hsa-miR-875-3p, hsa-miR-877-3p, hsa-miR-942-5p, hsa-miR-95-5p, hsa-miR-9500

microRNA set: regulation of cell junction assembly (GO:1901888)
